# regulation of cellular response to heat

Organism: Gallus gallus
Source: Gene Ontology annotations
Aspect: biological process
Evidence codes: IEA electronic annotation

Any process that modulates the frequency, rate or extent of cellular response to heat.

Genes annotated directly (2):
- CHORDC1 (cysteine and histidine rich domain containing 1): involved in, IEA
- HSF1 (heat shock transcription factor 1): involved in, IEA

Further genes annotated to more specific terms (1):
IER5

Identifier: GO:1900034
Synonyms: regulation of cellular response to heat stress
Parent terms: is a regulation of cellular response to stress
Regulates: regulates cellular response to heat
Child terms with annotated genes: positive regulation of cellular response to heat (1)
